Organism: Pseudomonas aeruginosa PAO1
Source: Gene Ontology annotations
Aspect: cellular component
Evidence codes: IEA electronic annotation

Genes annotated directly (2):
- hslV (ATP-dependent protease peptidase subunit): part of, IEA
- PA1733 (hypothetical protein): part of, IEA

GO term: proteasome core complex
A multisubunit barrel shaped endoprotease complex, which is the core of the proteasome complex.
Identifier: GO:0005839
Synonyms: macropain
Parent terms: is a intracellular protein-containing complex; is a catalytic complex; part of proteasome complex
